Organism: Homo sapiens
Source: miEAA, GO Annotations indirect mature

microRNAs (64):
- hsa-miR-4659b-3p
- hsa-miR-519d-3p
- hsa-miR-106b-5p
- hsa-miR-188-5p
- hsa-miR-2392
- hsa-miR-3127-3p
- hsa-miR-6124
- hsa-miR-452-5p
- hsa-miR-335-3p
- hsa-miR-6817-3p
- hsa-miR-124-3p
- hsa-miR-6830-3p
- hsa-miR-411-5p
- hsa-miR-4659a-3p
- hsa-miR-155-5p
- hsa-miR-4645-3p
- hsa-miR-1236-3p
- hsa-miR-664b-3p
- hsa-miR-4764-5p
- hsa-miR-6866-3p
- hsa-miR-942-5p
- hsa-miR-20b-5p
- hsa-miR-541-5p
- hsa-miR-7845-5p
- hsa-miR-154-3p
- hsa-miR-153-5p
- hsa-miR-15a-5p
- hsa-miR-4727-5p
- hsa-miR-4676-3p
- hsa-miR-892c-3p
- hsa-let-7b-5p
- hsa-miR-6875-3p
- hsa-miR-224-5p
- hsa-miR-197-3p
- hsa-miR-6756-3p
- hsa-miR-6873-3p
- hsa-miR-6832-5p
- hsa-miR-511-3p
- hsa-miR-487a-3p
- hsa-miR-20a-5p
- hsa-miR-3145-3p
- hsa-miR-4475
- hsa-miR-511-5p
- hsa-miR-15b-5p
- hsa-miR-5696
- hsa-miR-6817-5p
- hsa-miR-1265
- hsa-miR-5582-5p
- hsa-miR-7110-3p
- hsa-miR-6515-3p
- hsa-miR-93-5p
- hsa-miR-651-3p
- hsa-miR-615-3p
- hsa-miR-579-3p
- hsa-miR-4684-5p
- hsa-miR-195-5p
- hsa-miR-17-5p
- hsa-miR-4716-5p
- hsa-miR-873-3p
- hsa-miR-16-5p
- hsa-miR-302f
- hsa-miR-4711-3p
- hsa-miR-4769-3p
- hsa-miR-548an

microRNA set: SAGA-type complex (GO:0070461)
